Organism: Homo sapiens
Source: miEAA, GO Annotations indirect mature

microRNAs (74):
hsa-miR-106a-5p, hsa-miR-1207-3p, hsa-miR-1250-3p, hsa-miR-125b-5p, hsa-miR-1287-3p, hsa-miR-1303, hsa-miR-130a-5p, hsa-miR-130b-5p, hsa-miR-147b-3p, hsa-miR-16-5p, hsa-miR-17-5p, hsa-miR-210-3p, hsa-miR-222-3p, hsa-miR-23a-3p, hsa-miR-23b-3p, hsa-miR-23c, hsa-miR-26b-5p, hsa-miR-3064-5p, hsa-miR-31-3p, hsa-miR-3120-3p, hsa-miR-3138, hsa-miR-3159, hsa-miR-3183, hsa-miR-3188, hsa-miR-3192-5p,
hsa-miR-320a-3p, hsa-miR-338-3p, hsa-miR-3667-3p, hsa-miR-369-3p, hsa-miR-374a-5p, hsa-miR-374b-5p, hsa-miR-382-3p, hsa-miR-384, hsa-miR-425-5p, hsa-miR-4289, hsa-miR-449b-3p, hsa-miR-4517, hsa-miR-4530, hsa-miR-4723-3p, hsa-miR-4752, hsa-miR-4753-3p, hsa-miR-4800-5p, hsa-miR-556-5p, hsa-miR-5571-3p, hsa-miR-5580-5p, hsa-miR-5583-3p, hsa-miR-5586-5p, hsa-miR-5680, hsa-miR-5692b, hsa-miR-5692c,
hsa-miR-587, hsa-miR-604, hsa-miR-6083, hsa-miR-610, hsa-miR-615-3p, hsa-miR-642a-3p, hsa-miR-642b-3p, hsa-miR-647, hsa-miR-6504-5p, hsa-miR-661, hsa-miR-6762-3p, hsa-miR-6769b-3p, hsa-miR-6780a-3p, hsa-miR-6833-5p, hsa-miR-6875-3p, hsa-miR-6881-3p, hsa-miR-6882-3p, hsa-miR-7-5p, hsa-miR-760, hsa-miR-7975, hsa-miR-8078, hsa-miR-8084, hsa-miR-877-3p, hsa-miR-9-3p

microRNA set: mitochondrial electron transport, succinate to ubiquinone (GO:0006121)
